Organism: Homo sapiens
Source: Harmonizome dataset GeneRIF Biological Term Annotations
Set type: biological term
Association: gene-biological term associations from literature-supported statements describing functions of genes
Measurement: association by literature curation

Genes (17):
ADRB1, ADRB3, AKT1, AKT2, CHEK2, CLCN1, CREG1, DEFB104A, DEFB104B, ELANE, ETV4, PIK3CA, PLN, SELL, SELP, SP1, VEGFA

Set: effort
